# capg-2 (CAP-G condensin subunit)

Organism: Caenorhabditis elegans
Source: TransmiR v3, ChIP-seq

Level 1: binding at a predicted promoter (4):
- cel-mir-4813
- cel-mir-239a
- cel-mir-249
- cel-mir-356a
